Organism: Homo sapiens
Source: Rat Genome Database disease ontology annotations
Evidence codes: IAGP association of genotype and phenotype

Genes annotated directly (1):
- NRAS (NRAS proto-oncogene, GTPase): IAGP from ClinVar PMID:10821536

Disease: spitzoid melanoma
A skin melanoma that is characterized by asymmetric shape, diameter greater than 1 cm, a lesion with a deep invasive component, and a high degree of cytologic atypia.
Identifier: DOID:0070326
Synonyms: atypical spitz nevus
Parent terms: is a skin melanoma
